# USH2 complex

Organism: Homo sapiens
Source: Gene Ontology annotations
Aspect: cellular component
Evidence codes: IEA electronic annotation; ISS sequence or structural similarity

A protein complex composed of four proteins, loss of which results in Usher Syndrome type 2 (USH2 syndrome), a leading genetic cause of combined hearing and vision loss. This complex is conserved in many species; in mice, it is composed of USH2A, GPR98 (aka ADGRV1), WHRN, and PDZD7.

Genes annotated directly (4):
- ADGRV1 (adhesion G protein-coupled receptor V1): part of, ISS
- PDZD7 (PDZ domain containing 7): part of, IEA
- USH2A (usherin): part of, ISS; IEA
- WHRN (whirlin): part of, ISS; IEA

Identifier: GO:1990696
Synonyms: USH2 quaternary protein complex
Parent terms: is a protein-containing complex
